# folate transformations I

Organism: Mus musculus
Source: MouseCyc, ConsensusPathDB

Genes (11):
Gldc Mthfd1 Mthfd1l Mthfd2 Mthfd2l Mthfr Mthfs Mthfsd Mtr Shmt1 Shmt2
